# mRNA splice site recognition

Organism: Aspergillus nidulans FGSC A4
Source: Gene Ontology annotations
Aspect: biological process
Evidence codes: IBA biological aspect of ancestor; IEA electronic annotation

Selection of a splice site by components of the assembling spliceosome.

Genes annotated directly (3):
- ANIA_01776 (LUC7 domain-containing protein): involved in, IBA; IEA
- ANIA_04431 (KH domain-containing protein): involved in, IBA
- ANIA_09090 (RNA-binding protein rrmA): involved in, IBA

Further genes annotated to more specific terms (3):
ANIA_01635, isy1, AN1951

Identifier: GO:0006376
Parent terms: is a protein-RNA complex assembly; part of spliceosomal complex assembly
Child terms with annotated genes: mRNA 3'-splice site recognition (1); mRNA 5'-splice site recognition (2)
